ceramide metabolic process (GO:0006672)
Homo sapiens, miEAA, GO Annotations indirect mature

microRNAs (488):
hsa-let-7e-5p, hsa-miR-1-3p, hsa-miR-100-5p, hsa-miR-101-3p, hsa-miR-103a-3p, hsa-miR-106a-5p, hsa-miR-106b-5p, hsa-miR-107, hsa-miR-10a-5p, hsa-miR-10b-5p, hsa-miR-1178-3p, hsa-miR-1180-3p, hsa-miR-1204, hsa-miR-122-3p, hsa-miR-1224-3p, hsa-miR-1226-3p, hsa-miR-1228-3p, hsa-miR-1229-3p, hsa-miR-124-3p, hsa-miR-1247-3p, hsa-miR-1249-3p, hsa-miR-1255b-2-3p, hsa-miR-125a-5p, hsa-miR-125b-1-3p, hsa-miR-125b-5p,
hsa-miR-1260a, hsa-miR-1260b, hsa-miR-1268a, hsa-miR-1268b, hsa-miR-1270, hsa-miR-1273h-5p, hsa-miR-1275, hsa-miR-1279, hsa-miR-128-3p, hsa-miR-1289, hsa-miR-1291, hsa-miR-1295b-3p, hsa-miR-1295b-5p, hsa-miR-1302, hsa-miR-1303, hsa-miR-1323, hsa-miR-138-2-3p, hsa-miR-139-5p, hsa-miR-140-3p, hsa-miR-143-3p, hsa-miR-144-3p, hsa-miR-1470, hsa-miR-149-3p, hsa-miR-150-5p, hsa-miR-153-3p,
hsa-miR-153-5p, hsa-miR-155-3p, hsa-miR-155-5p, hsa-miR-15a-5p, hsa-miR-15b-3p, hsa-miR-15b-5p, hsa-miR-16-1-3p, hsa-miR-16-5p, hsa-miR-17-5p, hsa-miR-181a-5p, hsa-miR-181b-5p, hsa-miR-181c-5p, hsa-miR-181d-5p, hsa-miR-1825, hsa-miR-183-3p, hsa-miR-183-5p, hsa-miR-184, hsa-miR-185-3p, hsa-miR-185-5p, hsa-miR-186-3p, hsa-miR-188-3p, hsa-miR-188-5p, hsa-miR-18a-5p, hsa-miR-18b-5p, hsa-miR-1911-3p,
hsa-miR-1912-3p, hsa-miR-193b-5p, hsa-miR-195-5p, hsa-miR-197-3p, hsa-miR-1976, hsa-miR-199a-3p, hsa-miR-199b-3p, hsa-miR-19a-5p, hsa-miR-19b-1-5p, hsa-miR-19b-2-5p, hsa-miR-204-5p, hsa-miR-205-5p, hsa-miR-2052, hsa-miR-20a-5p, hsa-miR-20b-5p, hsa-miR-21-5p, hsa-miR-211-5p, hsa-miR-2110, hsa-miR-2114-5p, hsa-miR-216a-3p, hsa-miR-216a-5p, hsa-miR-218-2-3p, hsa-miR-218-5p, hsa-miR-222-3p, hsa-miR-222-5p,
hsa-miR-224-3p, hsa-miR-2278, hsa-miR-24-3p, hsa-miR-25-3p, hsa-miR-26b-5p, hsa-miR-27a-3p, hsa-miR-27b-3p, hsa-miR-297, hsa-miR-302f, hsa-miR-3064-3p, hsa-miR-3074-3p, hsa-miR-30b-3p, hsa-miR-30c-1-3p, hsa-miR-30c-2-3p, hsa-miR-3117-5p, hsa-miR-3120-5p, hsa-miR-3129-5p, hsa-miR-3130-5p, hsa-miR-3133, hsa-miR-3138, hsa-miR-3145-5p, hsa-miR-3147, hsa-miR-3148, hsa-miR-3152-3p, hsa-miR-3156-3p,
hsa-miR-3157-5p, hsa-miR-3162-3p, hsa-miR-3170, hsa-miR-3183, hsa-miR-3190-3p, hsa-miR-3199, hsa-miR-32-5p, hsa-miR-320a-3p, hsa-miR-320b, hsa-miR-320c, hsa-miR-320d, hsa-miR-323a-5p, hsa-miR-328-3p, hsa-miR-329-3p, hsa-miR-335-3p, hsa-miR-335-5p, hsa-miR-339-5p, hsa-miR-33a-3p, hsa-miR-340-3p, hsa-miR-342-3p, hsa-miR-345-3p, hsa-miR-34a-3p, hsa-miR-3609, hsa-miR-3613-3p, hsa-miR-3614-3p,
hsa-miR-3616-5p, hsa-miR-362-3p, hsa-miR-3622a-5p, hsa-miR-363-3p, hsa-miR-3646, hsa-miR-365a-5p, hsa-miR-365b-5p, hsa-miR-3663-5p, hsa-miR-367-3p, hsa-miR-3672, hsa-miR-3675-5p, hsa-miR-3679-3p, hsa-miR-3680-3p, hsa-miR-3681-3p, hsa-miR-3682-5p, hsa-miR-3686, hsa-miR-3689a-3p, hsa-miR-3689b-3p, hsa-miR-3689c, hsa-miR-3689d, hsa-miR-3691-3p, hsa-miR-374b-3p, hsa-miR-377-3p, hsa-miR-377-5p, hsa-miR-3918,
hsa-miR-3926, hsa-miR-411-5p, hsa-miR-424-5p, hsa-miR-425-5p, hsa-miR-4262, hsa-miR-4269, hsa-miR-4270, hsa-miR-4271, hsa-miR-4274, hsa-miR-4279, hsa-miR-4283, hsa-miR-4284, hsa-miR-4287, hsa-miR-4290, hsa-miR-4298, hsa-miR-4305, hsa-miR-4306, hsa-miR-4319, hsa-miR-4324, hsa-miR-4421, hsa-miR-4423-5p, hsa-miR-4424, hsa-miR-4425, hsa-miR-4429, hsa-miR-4433a-3p,
hsa-miR-4435, hsa-miR-4441, hsa-miR-4446-5p, hsa-miR-4452, hsa-miR-4475, hsa-miR-448, hsa-miR-4482-5p, hsa-miR-4485-5p, hsa-miR-4489, hsa-miR-4491, hsa-miR-4495, hsa-miR-449b-3p, hsa-miR-4502, hsa-miR-450b-5p, hsa-miR-4511, hsa-miR-4517, hsa-miR-4519, hsa-miR-451b, hsa-miR-4520-3p, hsa-miR-4524a-3p, hsa-miR-4524a-5p, hsa-miR-4524b-3p, hsa-miR-4524b-5p, hsa-miR-4525, hsa-miR-4531,
hsa-miR-4537, hsa-miR-455-3p, hsa-miR-4640-5p, hsa-miR-4644, hsa-miR-4645-5p, hsa-miR-4653-3p, hsa-miR-4656, hsa-miR-4657, hsa-miR-4661-3p, hsa-miR-4665-5p, hsa-miR-4667-3p, hsa-miR-4670-3p, hsa-miR-4673, hsa-miR-4684-5p, hsa-miR-4685-3p, hsa-miR-4691-3p, hsa-miR-4694-3p, hsa-miR-4696, hsa-miR-4700-3p, hsa-miR-4708-5p, hsa-miR-4711-3p, hsa-miR-4713-3p, hsa-miR-4715-3p, hsa-miR-4715-5p, hsa-miR-4716-5p,
hsa-miR-4720-3p, hsa-miR-4722-3p, hsa-miR-4723-3p, hsa-miR-4723-5p, hsa-miR-4725-3p, hsa-miR-4726-5p, hsa-miR-4728-5p, hsa-miR-4732-3p, hsa-miR-4735-3p, hsa-miR-4735-5p, hsa-miR-4742-3p, hsa-miR-4755-3p, hsa-miR-4755-5p, hsa-miR-4766-3p, hsa-miR-4768-3p, hsa-miR-4768-5p, hsa-miR-4770, hsa-miR-4775, hsa-miR-4777-5p, hsa-miR-4778-5p, hsa-miR-4789-3p, hsa-miR-4793-5p, hsa-miR-4795-5p, hsa-miR-4796-3p, hsa-miR-4804-3p,
hsa-miR-483-5p, hsa-miR-484, hsa-miR-497-5p, hsa-miR-5002-5p, hsa-miR-5006-3p, hsa-miR-5007-3p, hsa-miR-500a-3p, hsa-miR-5010-5p, hsa-miR-503-5p, hsa-miR-505-5p, hsa-miR-506-5p, hsa-miR-507, hsa-miR-508-5p, hsa-miR-5088-3p, hsa-miR-511-5p, hsa-miR-513c-5p, hsa-miR-514b-5p, hsa-miR-5186, hsa-miR-518d-5p, hsa-miR-518e-5p, hsa-miR-518f-5p, hsa-miR-5190, hsa-miR-5192, hsa-miR-5196-3p, hsa-miR-519a-5p,
hsa-miR-519b-5p, hsa-miR-519c-5p, hsa-miR-519d-3p, hsa-miR-520c-5p, hsa-miR-522-3p, hsa-miR-522-5p, hsa-miR-523-5p, hsa-miR-526a-5p, hsa-miR-526b-3p, hsa-miR-526b-5p, hsa-miR-541-3p, hsa-miR-541-5p, hsa-miR-544b, hsa-miR-545-3p, hsa-miR-548a-3p, hsa-miR-548ae-3p, hsa-miR-548ah-3p, hsa-miR-548ah-5p, hsa-miR-548aj-3p, hsa-miR-548am-3p, hsa-miR-548aq-3p, hsa-miR-548ar-3p, hsa-miR-548as-3p, hsa-miR-548av-3p, hsa-miR-548az-3p,
hsa-miR-548c-3p, hsa-miR-548e-3p, hsa-miR-548f-3p, hsa-miR-548g-3p, hsa-miR-548j-3p, hsa-miR-548o-3p, hsa-miR-548s, hsa-miR-548u, hsa-miR-548v, hsa-miR-548x-3p, hsa-miR-553, hsa-miR-557, hsa-miR-5582-3p, hsa-miR-5583-3p, hsa-miR-5584-5p, hsa-miR-562, hsa-miR-564, hsa-miR-567, hsa-miR-5681a, hsa-miR-5695, hsa-miR-5697, hsa-miR-5698, hsa-miR-5699-3p, hsa-miR-573, hsa-miR-578,
hsa-miR-584-5p, hsa-miR-590-3p, hsa-miR-593-3p, hsa-miR-601, hsa-miR-607, hsa-miR-6079, hsa-miR-6083, hsa-miR-6086, hsa-miR-6088, hsa-miR-6131, hsa-miR-6134, hsa-miR-615-3p, hsa-miR-620, hsa-miR-625-3p, hsa-miR-625-5p, hsa-miR-630, hsa-miR-636, hsa-miR-637, hsa-miR-642a-3p, hsa-miR-642b-3p, hsa-miR-6499-3p, hsa-miR-6501-5p, hsa-miR-6508-5p, hsa-miR-6511a-3p, hsa-miR-6511b-3p,
hsa-miR-6516-5p, hsa-miR-654-3p, hsa-miR-654-5p, hsa-miR-660-5p, hsa-miR-670-5p, hsa-miR-671-5p, hsa-miR-6715b-5p, hsa-miR-6716-5p, hsa-miR-6727-3p, hsa-miR-6730-3p, hsa-miR-6732-3p, hsa-miR-6734-3p, hsa-miR-6741-5p, hsa-miR-6747-3p, hsa-miR-6748-5p, hsa-miR-6750-5p, hsa-miR-6753-5p, hsa-miR-6754-5p, hsa-miR-6769a-5p, hsa-miR-6769b-3p, hsa-miR-6769b-5p, hsa-miR-6771-3p, hsa-miR-6775-3p, hsa-miR-6778-3p, hsa-miR-6779-5p,
hsa-miR-6780a-5p, hsa-miR-6780b-5p, hsa-miR-6781-5p, hsa-miR-6784-3p, hsa-miR-6785-5p, hsa-miR-6788-5p, hsa-miR-6789-3p, hsa-miR-6799-5p, hsa-miR-6800-3p, hsa-miR-6809-3p, hsa-miR-6814-5p, hsa-miR-6817-3p, hsa-miR-6818-3p, hsa-miR-6822-5p, hsa-miR-6827-3p, hsa-miR-6827-5p, hsa-miR-6828-5p, hsa-miR-6830-3p, hsa-miR-6832-3p, hsa-miR-6832-5p, hsa-miR-6833-3p, hsa-miR-6833-5p, hsa-miR-6838-5p, hsa-miR-6843-3p, hsa-miR-6844,
hsa-miR-6845-3p, hsa-miR-6848-3p, hsa-miR-6851-3p, hsa-miR-6851-5p, hsa-miR-6855-5p, hsa-miR-6862-3p, hsa-miR-6864-3p, hsa-miR-6866-3p, hsa-miR-6869-5p, hsa-miR-6870-5p, hsa-miR-6871-5p, hsa-miR-6873-3p, hsa-miR-6880-5p, hsa-miR-6883-3p, hsa-miR-6883-5p, hsa-miR-6887-3p, hsa-miR-6890-3p, hsa-miR-6890-5p, hsa-miR-6895-3p, hsa-miR-6895-5p, hsa-miR-7-5p, hsa-miR-7106-5p, hsa-miR-7110-3p, hsa-miR-7111-5p, hsa-miR-7113-5p,
hsa-miR-7153-3p, hsa-miR-7158-5p, hsa-miR-7161-5p, hsa-miR-744-3p, hsa-miR-758-5p, hsa-miR-767-5p, hsa-miR-7705, hsa-miR-7845-5p, hsa-miR-7847-3p, hsa-miR-7973, hsa-miR-7977, hsa-miR-8052, hsa-miR-8066, hsa-miR-8067, hsa-miR-8070, hsa-miR-8071, hsa-miR-8081, hsa-miR-8086, hsa-miR-8087, hsa-miR-8485, hsa-miR-873-5p, hsa-miR-876-3p, hsa-miR-887-5p, hsa-miR-889-3p, hsa-miR-892c-5p,
hsa-miR-9-3p, hsa-miR-9-5p, hsa-miR-92a-1-5p, hsa-miR-92a-2-5p, hsa-miR-92a-3p, hsa-miR-92b-3p, hsa-miR-93-5p, hsa-miR-936, hsa-miR-941, hsa-miR-9500, hsa-miR-96-3p, hsa-miR-98-5p, hsa-miR-99a-5p
